# holoprosencephaly 12

Organism: Homo sapiens
Source: Rat Genome Database disease ontology annotations
Evidence codes: IAGP association of genotype and phenotype

A holoprosencephaly that is characterized by abnormal separation of the embryonic forebrain resulting in dysmorphic facial features and often, but not always, impaired neurologic development and that has material basis in heterozygous mutation in the CNOT1 gene on chromosome 16q21.

Genes annotated directly (1):
- CNOT1 (CCR4-NOT transcription complex subunit 1): IAGP from ClinVar; IAGP from OMIM; IAGP from ClinVar PMID:25299611; 1 more

Identifier: DOID:0081398
Synonyms: holoprosencephaly 12, with or without pancreatic agenesis; HPE12
Parent terms: is a autosomal dominant disease; is a holoprosencephaly
